microRNA set: negative regulation of cysteine-type endopeptidase activity involved in apoptotic process (GO:0043154)
Species: Mus musculus
Database: miEAA, GO Annotations indirect mature

microRNAs (160):
mmu-let-7b-5p, mmu-let-7e-5p, mmu-let-7i-5p, mmu-miR-101a-3p, mmu-miR-106a-5p, mmu-miR-10a-5p, mmu-miR-10b-5p, mmu-miR-1192, mmu-miR-1195, mmu-miR-1199-5p, mmu-miR-125b-2-3p, mmu-miR-125b-5p, mmu-miR-126a-3p, mmu-miR-127-3p, mmu-miR-128-3p, mmu-miR-129-1-3p, mmu-miR-129-2-3p, mmu-miR-129-5p, mmu-miR-132-3p, mmu-miR-133a-3p, mmu-miR-136-5p, mmu-miR-138-5p, mmu-miR-142a-3p, mmu-miR-145a-5p, mmu-miR-146a-5p,
mmu-miR-148a-3p, mmu-miR-148b-3p, mmu-miR-149-5p, mmu-miR-150-5p, mmu-miR-152-3p, mmu-miR-155-5p, mmu-miR-15a-5p, mmu-miR-16-5p, mmu-miR-17-3p, mmu-miR-17-5p, mmu-miR-181a-5p, mmu-miR-181b-5p, mmu-miR-182-5p, mmu-miR-1895, mmu-miR-1896, mmu-miR-18a-5p, mmu-miR-1954, mmu-miR-1960, mmu-miR-1962, mmu-miR-199a-3p, mmu-miR-19a-3p, mmu-miR-19b-3p, mmu-miR-1a-3p, mmu-miR-20a-5p, mmu-miR-20b-5p,
mmu-miR-214-3p, mmu-miR-21a-3p, mmu-miR-223-3p, mmu-miR-224-5p, mmu-miR-24-3p, mmu-miR-26a-5p, mmu-miR-26b-5p, mmu-miR-290a-5p, mmu-miR-292a-5p, mmu-miR-296-3p, mmu-miR-297a-5p, mmu-miR-297b-5p, mmu-miR-297c-5p, mmu-miR-298-5p, mmu-miR-29a-3p, mmu-miR-29b-1-5p, mmu-miR-29b-3p, mmu-miR-301b-3p, mmu-miR-3064-3p, mmu-miR-3065-5p, mmu-miR-3071-5p, mmu-miR-3072-3p, mmu-miR-3074-5p, mmu-miR-3082-5p, mmu-miR-3089-5p,
mmu-miR-3090-5p, mmu-miR-3097-3p, mmu-miR-30a-5p, mmu-miR-30c-5p, mmu-miR-30e-5p, mmu-miR-3106-5p, mmu-miR-3113-5p, mmu-miR-329-3p, mmu-miR-335-3p, mmu-miR-339-5p, mmu-miR-340-5p, mmu-miR-342-3p, mmu-miR-342-5p, mmu-miR-343, mmu-miR-344d-3p, mmu-miR-344e-3p, mmu-miR-344g-3p, mmu-miR-346-3p, mmu-miR-3470a, mmu-miR-3470b, mmu-miR-3473c, mmu-miR-3473d, mmu-miR-351-5p, mmu-miR-362-3p, mmu-miR-362-5p,
mmu-miR-363-5p, mmu-miR-377-3p, mmu-miR-381-3p, mmu-miR-384-3p, mmu-miR-410-3p, mmu-miR-410-5p, mmu-miR-421-3p, mmu-miR-425-5p, mmu-miR-451a, mmu-miR-466d-5p, mmu-miR-466f-3p, mmu-miR-466g, mmu-miR-466h-5p, mmu-miR-466i-3p, mmu-miR-466i-5p, mmu-miR-466j, mmu-miR-466k, mmu-miR-466l-5p, mmu-miR-466m-3p, mmu-miR-466m-5p, mmu-miR-466n-5p, mmu-miR-466o-3p, mmu-miR-467f, mmu-miR-468-3p, mmu-miR-485-5p,
mmu-miR-494-3p, mmu-miR-495-3p, mmu-miR-499-5p, mmu-miR-509-5p, mmu-miR-5119, mmu-miR-5135, mmu-miR-539-3p, mmu-miR-539-5p, mmu-miR-544-3p, mmu-miR-544-5p, mmu-miR-546, mmu-miR-582-3p, mmu-miR-590-3p, mmu-miR-669h-3p, mmu-miR-669k-3p, mmu-miR-669m-5p, mmu-miR-674-5p, mmu-miR-679-5p, mmu-miR-691, mmu-miR-692, mmu-miR-706, mmu-miR-709, mmu-miR-712-5p, mmu-miR-717, mmu-miR-758-3p,
mmu-miR-760-3p, mmu-miR-7a-1-3p, mmu-miR-7a-2-3p, mmu-miR-7a-5p, mmu-miR-7b-5p, mmu-miR-879-5p, mmu-miR-881-3p, mmu-miR-9-5p, mmu-miR-93-5p, mmu-miR-98-5p
